# jaw epithelium

Organism: Mus musculus
Source: Alliance of Genome Resources curated wild-type expression
Aspect: anatomical structure
Further genes annotated only to more specific terms: 563

Genes expressed here (4):
- Bmp7 (bone morphogenetic protein 7): (TS21, RNA in situ) PMID:10633853
- Msx1 (msh homeobox 1): (TS21, RNA in situ) PMID:16157866; (TS24, RNA in situ) PMID:16157866
- Msx1os (msh homeobox 1 opposite strand): (TS24, RNA in situ) PMID:16157866; (TS21, RNA in situ) PMID:16157866
- Sox2 (SRY (sex determining region Y)-box 2): (TS21, immunohistochemistry) PMID:22835638; (TS22, immunohistochemistry) PMID:22835638

Identifier: EMAPA:32904
Parent terms: is a oral region epithelium; part of jaw
Child terms with annotated genes: upper jaw epithelium (83); tooth epithelium (542); lower jaw epithelium (241); gingiva epithelium (6); dental placode (84)
